Gene list: hsa-miR-4743
Species: Homo sapiens
Database: Harmonizome dataset TargetScan Predicted Conserved microRNA Targets
Link: http://www.targetscan.org/cgi-bin/targetscan/vert_70/targetscan.cgi?mirg=hsa-miR-4743
Set type: microRNA
Association: target gene-microRNA associations predicted using conserved miRNA seed sequences
Measurement: association by computational motif search

Genes (14):
ZDHHC8, OLFML2A, ARL3, C19orf47, GRIN1, AKT1S1, HIC1, SBF1, MPZ, SCRT2, CX3CL1, NCDN, PITX1, LPP
